Phenotype: decreased cell population growth on galactose carbon source (part 2 of 2)
Species: Schizosaccharomyces pombe
Database: PomBase single-locus phenotype annotations
Description: A vegetative cell population growth phenotype in which cell growth is decreased relative to normal in a medium containing galactose as the carbon source.
Identifier: FYPO:0000251
Synonyms: decreased vegetative cell growth on galactose carbon source; reduced cell growth on galactose carbon source
Parent terms: is a decreased vegetative cell population growth
Child terms with annotated genes: abolished cell population growth on galactose carbon source (19)

Genes whose perturbation gives this phenotype, continued:
- mnr2: mnr2delta (deletion, cell growth assay) PMID:37787768
- ebp1: ebp1delta (deletion, cell growth assay) PMID:37787768
- car1: car1delta (deletion, cell growth assay) PMID:37787768
- SPOM_SPNCRNA.335: SPNCRNA.335+ (wild_type, Overexpression, cell growth assay) PMID:34984977
- atg2: atg2delta (deletion, cell growth assay) PMID:27887640
- kgd4: kgd4delta (deletion, cell growth assay) PMID:37787768
- lsk1: lsk1delta (deletion, cell growth assay) PMID:37787768
- qcr9: qcr9delta (deletion, cell growth assay) PMID:37787768
- SPOM_SPNCRNA.382 (ncRNA): SPNCRNA.382+ (wild_type, Overexpression, cell growth assay) PMID:34984977
- pmk1: pmk1delta (deletion, cell growth assay) PMID:37787768
- mug8: mug8delta (deletion, cell growth assay) PMID:37787768
- ppk15: ppk15delta (deletion, cell growth assay) PMID:37787768
- gpd2: gpd2delta (deletion, cell growth assay) PMID:27887640
- hri1 (eIF2 alpha kinase Hri1): hri1delta (deletion, cell growth assay) PMID:37787768
- pkp1: pkp1delta (deletion, cell growth assay) PMID:37787768
- oga1 (protein stm1): oga1delta (deletion, cell growth assay) PMID:27887640
- naa20 (NatB N-acetyltransferase complex catalytic subunit Naa20): naa20delta (deletion, cell growth assay) PMID:27887640; naa20delta (deletion, cell growth assay) PMID:37787768
- tim11: tim11delta (deletion, cell growth assay) PMID:37787768
- nap2: nap2delta (deletion, cell growth assay) PMID:37787768
- mtg1: mtg1delta (deletion, cell growth assay) PMID:27887640; mtg1delta (deletion, cell growth assay) PMID:37787768
- cdm1 (DNA polymerase delta subunit Cdm1): cdm1delta (deletion, cell growth assay) PMID:37787768
- SPOM_SPBC19G7.04: SPBC19G7.04delta (deletion, cell growth assay) PMID:27887640
- SPOM_SPAC1687.08: SPAC1687.08delta (deletion, cell growth assay) PMID:37787768
- mrpl39: mrpl39delta (deletion, cell growth assay) PMID:27887640; mrpl39delta (deletion, cell growth assay) PMID:37787768
- prl65 (protein prl65): prl65delta (deletion, cell growth assay) PMID:37787768
- ist1: ist1delta (deletion, cell growth assay) PMID:37787768
- gcv1 (glycine decarboxylase T subunit gcv1): gcv1delta (deletion, cell growth assay) PMID:37787768
- SPOM_SPAC922.05C: SPAC922.05cdelta (deletion, cell growth assay) PMID:27887640
- rex3: rex3delta (deletion, cell growth assay) PMID:27887640; rex3delta (deletion, cell growth assay) PMID:37787768
- cxr1: cxr1delta (deletion, cell growth assay) PMID:37787768
- mrt4: mrt4delta (deletion, cell growth assay) PMID:27887640
- eri1: eri1delta (deletion, cell growth assay) PMID:37787768
- rps1502: rps1502delta (deletion, cell growth assay) PMID:37787768
- mug110: mug110delta (deletion, cell growth assay) PMID:27887640
- swd22: swd22delta (deletion, cell growth assay) PMID:37787768
- mad3: mad3delta (deletion, cell growth assay) PMID:37787768
- gmh6: gmh6delta (deletion, cell growth assay) PMID:37787768
- not3: not3delta (deletion, cell growth assay) PMID:27887640
- SPOM_SPBC23G7.13C: SPBC23G7.13cdelta (deletion, cell growth assay) PMID:37787768
- mus7: mus7delta (deletion, cell growth assay) PMID:37787768
- gga22 (adaptin): gga22delta (deletion, cell growth assay) PMID:27887640
- SPOM_SPBC1E8.02: SPBC1E8.02delta (deletion, cell growth assay) PMID:27887640
- SPOM_SPBC21B10.15: SPBC21B10.15delta (deletion, cell growth assay) PMID:37787768
- pdh1: pdh1delta (deletion, cell growth assay) PMID:27887640
- SPOM_SPCC777.17C: SPCC777.17cdelta (deletion, cell growth assay) PMID:37787768
- SPOM_SPNCRNA.900 (ncRNA): SPNCRNA.900+ (wild_type, Overexpression, cell growth assay) PMID:34984977
- SPOM_SPCC1259.16: SPCC1259.16delta (deletion, cell growth assay) PMID:37787768
- ort1: ort1delta (deletion, cell growth assay) PMID:37787768
- kgd1: kgd1delta (deletion, cell growth assay) PMID:27887640; kgd1delta (deletion, cell growth assay) PMID:37787768
- csn5 (COP9/signalosome complex protease subunit Csn5): csn5delta (deletion, cell growth assay) PMID:37787768
- aps1 (diadenosine 5',5'''-p1,p6-hexaphosphate hydrolase Aps1): aps1delta (deletion, cell growth assay) PMID:27887640; aps1delta (deletion, cell growth assay) PMID:37787768
- agl1: agl1delta (deletion, cell growth assay) PMID:37787768
- SPOM_SPBC32F12.07C: SPBC32F12.07cdelta (deletion, cell growth assay) PMID:27887640
- SPOM_SPAC16E8.17C: sca1delta (deletion, cell growth assay) PMID:37787768
- prw1 (histone chaperone, Clr6 and Rpd3L complex subunit Prw1): prw1delta (deletion, cell growth assay) PMID:27887640
- gsk3: gsk3delta (deletion, cell growth assay) PMID:27887640
- SPOM_SPNCRNA.1130 (ncRNA): SPNCRNA.1130+ (wild_type, Overexpression, cell growth assay) PMID:34984977
- rrf1: rrf1delta (deletion, cell growth assay) PMID:27887640
- coq5: coq5delta (deletion, cell growth assay) PMID:27887640
- shm2: shm2delta (deletion, cell growth assay) PMID:27887640
- rbd3: rbd3delta (deletion, cell growth assay) PMID:37787768
- ste4: ste4delta (deletion, cell growth assay) PMID:27887640
- SPOM_SPCC736.02: SPCC736.02delta (deletion, cell growth assay) PMID:27887640
- SPOM_SPAC23C4.09C: SPAC23C4.09cdelta (deletion, cell growth assay) PMID:27887640
- lsd1: lsd1delta (deletion, cell growth assay) PMID:27887640
- gcn3: gcn3delta (deletion, cell growth assay) PMID:37787768
- rad54: rad54delta (deletion, cell growth assay) PMID:27887640
- tom70: tom70delta (deletion, cell growth assay) PMID:27887640
- nnr2: nnr2delta (deletion, cell growth assay) PMID:37787768
- sre2 (membrane-tethered transcription factor): sre2delta (deletion, cell growth assay) PMID:37787768
- atx1: atx1delta (deletion, cell growth assay) PMID:37787768
- rox3: rox3delta (deletion, cell growth assay) PMID:37787768
- kap114: kap114delta (deletion, cell growth assay) PMID:37787768
- sip1 (Pof6-interacting protein Sip1 AP-1 accessory protein): sip1delta (deletion, cell growth assay) PMID:27887640
- gti1: gti1delta (deletion, cell growth assay) PMID:37787768
- ppr10: ppr10delta (deletion, cell growth assay) PMID:28334955; ppr10deltaPPR (partial_amino_acid_deletion, Not assayed or wild type, cell growth assay) PMID:28334955
- pet801: pet801delta (deletion, cell growth assay) PMID:27887640; pet801delta (deletion, cell growth assay) PMID:37787768
- SPOM_SPAC1783.01: SPAC1783.01delta (deletion, cell growth assay) PMID:37787768
- SPOM_SPAC630.04C: SPAC630.04cdelta (deletion, cell growth assay) PMID:27887640
- sgt2: sgt2delta (deletion, cell growth assay) PMID:37787768
- sce3 (translation initiation factor): sce3delta (deletion, cell growth assay) PMID:27887640
- dsc2: dsc2delta (deletion, cell growth assay) PMID:37787768
- pzh1: pzh1delta (deletion, cell growth assay) PMID:27887640; pzh1delta (deletion, cell growth assay) PMID:37787768
- pgp1: pgp1delta (deletion, cell growth assay) PMID:37787768
- atp11: atp11delta (deletion, cell growth assay) PMID:27887640
- ddr48: ddr48delta (deletion, cell growth assay) PMID:37787768
- SPOM_SPBC2A9.02 (NAD-dependent epimerase/dehydratase family protein): SPBC2A9.02delta (deletion, cell growth assay) PMID:27887640
- mdh1: mdh1delta (deletion, cell growth assay) PMID:37787768
- SPOM_SPAC27F1.05C (aminotransferase): SPAC27F1.05cdelta (deletion, cell growth assay) PMID:27887640
- hpm1: hpm1delta (deletion, cell growth assay) PMID:37787768
- sdh8: sdh8delta (deletion, cell growth assay) PMID:37787768
- mms19: mms19delta (deletion, cell growth assay) PMID:27887640
- SPOM_SPCC1919.07: SPCC1919.07delta (deletion, cell growth assay) PMID:27887640
- sds23 (protein sds23): sds23delta (deletion, cell growth assay) PMID:37787768
- fic1: fic1delta (deletion, cell growth assay) PMID:27887640
- chz1 (histone chaperone Chz1): chz1delta (deletion, cell growth assay) PMID:37787768
- mde10: mde10delta (deletion, cell growth assay) PMID:37787768
- trm6: trm6delta (deletion, cell growth assay) PMID:27887640
- hmt2: hmt2delta (deletion, cell growth assay) PMID:37787768
- prt2: prt2delta (deletion, cell growth assay) PMID:27887640
- aah3: aah3delta (deletion, cell growth assay) PMID:27887640
- SPOM_SPCC584.03C: SPCC584.03cdelta (deletion, cell growth assay) PMID:27887640
- glo1: glo1delta (deletion, cell growth assay) PMID:37787768
- tht1: tht1delta (deletion, cell growth assay) PMID:37787768
- SPOM_SPAC56E4.07 (N-acetyltransferase): SPAC56E4.07delta (deletion, cell growth assay) PMID:37787768
- kgd2: kgd2delta (deletion, cell growth assay) PMID:37787768
- pck2: pck2delta (deletion, cell growth assay) PMID:37787768
- coa1: coa1delta (deletion, cell growth assay) PMID:37787768
- efm6: efm6delta (deletion, cell growth assay) PMID:27887640
- ppm1: ppm1delta (deletion, cell growth assay) PMID:27887640; ppm1delta (deletion, cell growth assay) PMID:37787768
- coq12: coq12delta (deletion, cell growth assay) PMID:27887640
- lkh1: lkh1delta (deletion, cell growth assay) PMID:27887640
- cdd1: cdd1delta (deletion, cell growth assay) PMID:27887640
- cox20: cox20delta (deletion, cell growth assay) PMID:37787768
- lvs1: lvs1delta (deletion, cell growth assay) PMID:37787768
- php3: php3delta (deletion, cell growth assay) PMID:27887640
- SPOM_SPBC106.03: SPBC106.03delta (deletion, cell growth assay) PMID:37787768
- mic60: mic60delta (deletion, cell growth assay) PMID:27887640
- pby1: pby1delta (deletion, cell growth assay) PMID:27887640
- atg4: atg4delta (deletion, cell growth assay) PMID:37787768
- atp20: atp20delta (deletion, cell growth assay) PMID:27887640; atp20delta (deletion, cell growth assay) PMID:37787768
- sgo2: sgo2delta (deletion, cell growth assay) PMID:27887640
- pth1: pth1delta (deletion, cell growth assay) PMID:37787768
- pus2: pus2delta (deletion, cell growth assay) PMID:37787768
- frp1: frp1delta (deletion, cell growth assay) PMID:37787768
- tim18: sdh4delta (deletion, cell growth assay) PMID:27887640
- rpl35A02: rpl35A02delta (deletion, cell growth assay) PMID:27887640
- rsc4: rsc4delta (deletion, cell growth assay) PMID:37787768
- toe3: toe3delta (deletion, cell growth assay) PMID:37787768
- nop52: nop52delta (deletion, cell growth assay) PMID:37787768
- nab2: nab2delta (deletion, cell growth assay) PMID:27887640
- sme2: sme2+ (wild_type, Overexpression, cell growth assay) PMID:34984977
- rps2502: rps2502delta (deletion, cell growth assay) PMID:37787768
- fsv1: fsv1delta (deletion, cell growth assay) PMID:27887640
- ppr7: ppr7delta (deletion, cell growth assay) PMID:27887640; ppr7delta (deletion, cell growth assay) PMID:21727087
- say1: say1delta (deletion, cell growth assay) PMID:27887640
- mss116: mss116delta (deletion, cell growth assay) PMID:27887640
- psi1: psi1delta (deletion, cell growth assay) PMID:37787768
- ckk2: ckk2delta (deletion, cell growth assay) PMID:37787768
- oms1: oms1delta (deletion, cell growth assay) PMID:27887640; oms1delta (deletion, cell growth assay) PMID:37787768
- mrx21 (coenzyme A/ diphosphate transporter): mrx21delta (deletion, cell growth assay) PMID:37787768
- mrpl1: mrpl1delta (deletion, cell growth assay) PMID:27887640
- SPOM_SPBC1348.07: SPBC1348.07delta (deletion, cell growth assay) PMID:37787768
- sdh1: sdh1delta (deletion, cell growth assay) PMID:37787768
- igo1: igo1delta (deletion, cell growth assay) PMID:37787768
- cox4: cox4delta (deletion, cell growth assay) PMID:27887640
- sft1: sft1delta (deletion, cell growth assay) PMID:27887640
- cbp7: cbp7delta (deletion, cell growth assay) PMID:27887640
- tom6: tom6delta (deletion, cell growth assay) PMID:37787768
- SPOM_SPBC365.16: SPBC365.16delta (deletion, cell growth assay) PMID:37787768
- mlo3: mlo3delta (deletion, cell growth assay) PMID:27887640
- tpp2: tpp2delta (deletion, cell growth assay) PMID:37787768
- srx1: srx1delta (deletion, cell growth assay) PMID:27887640
- dbp7: dbp7delta (deletion, cell growth assay) PMID:27887640
- snt1: snt1delta (deletion, cell growth assay) PMID:37787768
- cul3: cul3delta (deletion, cell growth assay) PMID:27887640
- dbl6: dbl6delta (deletion, cell growth assay) PMID:27887640
- SPOM_SPBC800.14C: SPBC800.14cdelta (deletion, cell growth assay) PMID:37787768
- SPOM_SPAP8A3.07C: aro3delta (deletion, cell growth assay) PMID:27887640
- lac1: lac1delta (deletion, cell growth assay) PMID:37787768
- atp4: atp4delta (deletion, cell growth assay) PMID:37787768
- sif3: sif3delta (deletion, cell growth assay) PMID:37787768
- meu7: meu7delta (deletion, cell growth assay) PMID:37787768
- itr1: itr1delta (deletion, cell growth assay) PMID:37787768
- lys3: lys3delta (deletion, cell growth assay) PMID:37787768
- SPOM_SPCC622.15C: SPCC622.15cdelta (deletion, cell growth assay) PMID:37787768
- sbh1: sbh1delta (deletion, cell growth assay) PMID:27887640
- gep3: gep3delta (deletion, cell growth assay) PMID:27887640
- prz1 (calcineurin-responsive transcription factor Prz1): prz1delta (deletion, cell growth assay) PMID:37787768
- lon1: lon1delta (deletion, cell growth assay) PMID:37787768
- pld1: pld1delta (deletion, cell growth assay) PMID:37787768
- gal7: gal7delta (deletion, cell growth assay) PMID:27887640; gal7delta (deletion, cell growth assay) PMID:37787768
- ubr11: ubr11delta (deletion, cell growth assay) PMID:27887640; ubr11delta (deletion, cell growth assay) PMID:37787768
- toc1: toc1delta (deletion, cell growth assay) PMID:37787768
- oxs1: oxs1delta (deletion, cell growth assay) PMID:37787768
- arg5: arg5delta (deletion, cell growth assay) PMID:37787768
- SPOM_SPBC18E5.10 (Fe-sulfur cluster assembly protein): SPBC18E5.10delta (deletion, cell growth assay) PMID:37787768
- lsg1 (Lsk1 complex gamma subunit lsg1): lsg1delta (deletion, cell growth assay) PMID:37787768
- dld2: dld2delta (deletion, cell growth assay) PMID:37787768
- ltc1: ltc1delta (deletion, cell growth assay) PMID:37787768
- tts1: tts1delta (deletion, cell growth assay) PMID:27887640
- yta4 (ATPase Msp1): yta4delta (deletion, cell growth assay) PMID:37787768
- moe1: moe1delta (deletion, cell growth assay) PMID:27887640
- mss1: mss1delta (deletion, cell growth assay) PMID:27887640
- sod2: sod2delta (deletion, cell growth assay) PMID:27887640
- SPOM_SPBC1703.13C: mir1delta (deletion, cell growth assay) PMID:37787768
- rti1: rti1delta (deletion, cell growth assay) PMID:37787768
- yps1: yps1delta (deletion, cell growth assay) PMID:37787768
- elp5: elp5delta (deletion, cell growth assay) PMID:37787768
- mug113: mug113delta (deletion, cell growth assay) PMID:27887640
- tor1: tor1delta (deletion, cell growth assay) PMID:27887640
- dph5: dph5delta (deletion, cell growth assay) PMID:27887640
- loc1: loc1delta (deletion, cell growth assay) PMID:37787768
- SPOM_SPAC32A11.02C: SPAC32A11.02cdelta (deletion, cell growth assay) PMID:37787768
- bgl2: bgl2delta (deletion, cell growth assay) PMID:37787768
- SPOM_SPBC713.07C: SPBC713.07cdelta (deletion, cell growth assay) PMID:37787768
- cwf16 (splicing factor): cwf16delta (deletion, cell growth assay) PMID:37787768
- lys9: lys9delta (deletion, cell growth assay) PMID:27887640; lys9delta (deletion, cell growth assay) PMID:37787768
- mmp2: mmp2delta (deletion, cell growth assay) PMID:37787768
- cyc1: cyc1delta (deletion, cell growth assay) PMID:37787768
- atg1801: atg1801delta (deletion, cell growth assay) PMID:37787768
- dnm1: dnm1delta (deletion, cell growth assay) PMID:19373772
- mid1: mid1delta (deletion, cell growth assay) PMID:27887640; mid1delta (deletion, cell growth assay) PMID:37787768
- sck1: sck1delta (deletion, cell growth assay) PMID:27887640
- coq11: coq11delta (deletion, cell growth assay) PMID:27887640
- reb1: reb1delta (deletion, cell growth assay) PMID:27887640; reb1delta (deletion, cell growth assay) PMID:37787768
- ght8: ght8delta (deletion, cell growth assay) PMID:37787768
- gmh3: gmh3delta (deletion, cell growth assay) PMID:37787768
- sib1 (ferrichrome synthetase Sib1): sib1delta (deletion, cell growth assay) PMID:37787768
- mfs3: mfs3delta (deletion, cell growth assay) PMID:37787768
- SPOM_SPNCRNA.1097: SPNCRNA.1097+ (wild_type, Overexpression, cell growth assay) PMID:34984977
- atg43: atg43delta (deletion, cell growth assay) PMID:37787768; atg43-1 (partial_nucleotide_deletion, cell growth assay) PMID:27887640
- etf2: etf2delta (deletion, cell growth assay) PMID:27887640; etf2delta (deletion, cell growth assay) PMID:37787768
- SPOM_SPAC5H10.04: SPAC5H10.04delta (deletion, cell growth assay) PMID:27887640
- SPOM_SPCC74.04: SPCC74.04delta (deletion, cell growth assay) PMID:37787768
- SPOM_SPBC1778.09: SPBC1778.09delta (deletion, cell growth assay) PMID:37787768
- isp6: isp6delta (deletion, cell growth assay) PMID:27887640; isp6delta (deletion, cell growth assay) PMID:37787768
- isp4: isp4delta (deletion, cell growth assay) PMID:37787768
- mcp7: mcp7delta (deletion, cell growth assay) PMID:27887640
- sco1: sco1delta (deletion, cell growth assay) PMID:27887640
- apn2: apn2delta (deletion, cell growth assay) PMID:37787768

Further genes annotated to more specific terms (7):
- cbp6 (respiratory chain complex assembly protein Cbp6)
- cox6 (cytochrome c oxidase subunit VI)
- mss51 (splicing suppressor Mss51)
- oxa102 (translocase Oxa101)
- rpm1 (3' ssRNA-specific 3'-to-5' exonuclease)
- sfh1 (RSC complex subunit Sfh1)
- tsf1 (translation elongation factor EF-Ts Tsf1)
